Organism: Xenopus tropicalis
Source: Alliance of Genome Resources disease annotations
Evidence codes: IEA electronic annotation

Associated genes (1):
- fat2 (FAT atypical cadherin 2): implicated via orthology, IEA based on FAT2 (Hsa)

Disease: spinocerebellar ataxia 45
An autosomal dominant cerebellar ataxia that has material basis in heterozygous mutation in the FAT2 gene on chromosome 5q33.
Identifier: DOID:0080287
Synonyms: FAT2-RELATED CONDITION; SCA45; spinocerebellar ataxia type 45
Parent terms: is a autosomal dominant cerebellar ataxia
